Organism: Danio rerio
Source: Gene Ontology annotations
Aspect: cellular component
Evidence codes: IBA biological aspect of ancestor; ISS sequence or structural similarity

Genes annotated directly (3):
- ssrp1a (structure specific recognition protein 1a): part of, IBA
- mms22l (MMS22-like, DNA repair protein): colocalizes with, ISS
- tonsl (tonsoku-like, DNA repair protein): colocalizes with, ISS

GO term: FACT complex
A histone chaperone complex that facilitates nucleosome disassembly and reassembly upon DNA or RNA polymerase passage.
Identifier: GO:0035101
Synonyms: Facilitates chromatin transcription complex
Parent terms: is a transcription elongation factor complex; part of chromatin
